# Abnormal long bone morphology

Organism: Homo sapiens
Source: Human Phenotype Ontology gene annotations
Further genes annotated only to more specific terms: 818

An abnormality of size or shape of the long bones.

Genes with this phenotype in their diseases (9):
- COL11A2 (collagen type XI alpha 2 chain): Autosomal recessive otospondylomegaepiphyseal dysplasia (ORPHA:1427, frequent)
- CTNS (cystinosin, lysosomal cystine transporter): Juvenile nephropathic cystinosis (ORPHA:411634, very rare)
- GNPTAB (N-acetylglucosamine-1-phosphate transferase subunits alpha and beta): Mucolipidosis type II (ORPHA:576, occasional)
- HNRNPA1 (heterogeneous nuclear ribonucleoprotein A1): Inclusion body myopathy with Paget disease of bone and frontotemporal dementia (ORPHA:52430, occasional)
- HNRNPA2B1 (heterogeneous nuclear ribonucleoprotein A2/B1): Inclusion body myopathy with Paget disease of bone and frontotemporal dementia (ORPHA:52430, occasional)
- LEMD3 (LEM domain containing 3): Isolated osteopoikilosis (ORPHA:166119, frequent)
- SLC35A2 (solute carrier family 35 member A2): SLC35A2-CDG (ORPHA:356961, occasional)
- TMEM67 (transmembrane protein 67): RHYNS syndrome (ORPHA:140976, frequent)
- VCP (valosin containing protein): Inclusion body myopathy with Paget disease of bone and frontotemporal dementia (ORPHA:52430, occasional)

Identifier: HP:0011314
Synonyms: Abnormal shape of long bone; Abnormality of long bone morphology; Abnormality of the tubular bones
Parent terms: is a Abnormal appendicular skeleton morphology
Child terms with annotated genes: Thickened cortex of long bones (15); Abnormal diaphysis morphology (354); Abnormal metaphysis morphology (243); Short long bone (292); Slender long bone (51); Protuberances at ends of long bones (2); Broad long bones (166); Pseudoarthrosis (11); Abnormal epiphysis morphology (289); Crumpled long bones (6); Overtubulated long bones (6); Increased density of long bones (13); Periosteal thickening of long tubular bones (2); Phocomelia (9); Long-bone fracture (13); Abnormal humerus morphology (68); Bent long bone (1); Abnormal morphology of ulna (163); Melorheostosis (2); Bowdler spurs (1)
